Curated Gene Ontology annotations of one organism
Evidence codes: EXP inferred from experiment

extracellular region (cellular component, GO:0005576)
- P81464 (Apidaecin): located in, EXP PMID:9219367

Organism: Bombus pascuorum
